# integrin alpha10-beta1 complex

Organism: Bos taurus
Source: Gene Ontology annotations
Aspect: cellular component
Evidence codes: IBA biological aspect of ancestor; IEA electronic annotation

An integrin complex that comprises one alpha10 subunit and one beta1 subunit.

Genes annotated directly (1):
- ITGA10 (integrin subunit alpha 10): part of, IBA; IEA

Identifier: GO:0034680
Synonyms: alpha10-beta1 integrin complex
Parent terms: is a integrin complex
